GO term: FAD diphosphatase activity
Species: Canis lupus familiaris
Database: Gene Ontology annotations
Description: Catalysis of the reaction: FAD + H2O = AMP + FMN.
Identifier: GO:0047884
Synonyms: FAD pyrophosphatase activity; FAD pyrophosphohydrolase activity
Parent terms: is a dinucleotide phosphatase activity
Aspect: molecular function
Evidence codes: IEA electronic annotation

Genes annotated directly (2):
- NUDT6 (nudix hydrolase 6): enables, IEA
- FLAD1 (flavin adenine dinucleotide synthetase 1): enables, IEA
